# combined oxidative phosphorylation deficiency 47

Organism: Xenopus tropicalis
Source: Alliance of Genome Resources disease annotations
Evidence codes: IEA electronic annotation

A combined oxidative phosphorylation deficiency that has material basis in homozygous or compound heterozygous mutation in the MRPS28 gene on chromosome 8q21.13.

Associated genes (1):
- mrps28 (mitochondrial ribosomal protein S28): implicated via orthology, IEA based on MRPS28 (Hsa)

Identifier: DOID:0112114
Synonyms: COXPD47
Parent terms: is a autosomal recessive disease; is a combined oxidative phosphorylation deficiency
